Gene set: DNA-dependent ATPase activity (GO:0008094)
Species: Caenorhabditis elegans
Database: WormEnrichr library GO Molecular Function AutoRIF
Set type: genes linked to the term through PubMed papers that mention both

Genes (86):
catp-6, cdc-48.1, air-2, rho-1, fbf-2, him-6, unc-68, dma-1, noca-1, erm-1, egl-1, gld-1, lig-4, let-60, let-502, dpy-27, elt-2, eff-1, cyb-3, atl-1, rpt-6, cdc-48.2, sid-1, nud-2, mei-2,
somi-1, mei-1, gon-2, lis-1, drh-3, rab-5, unc-33, lin-14, rab-10, lsy-2, zen-4, lin-28, chk-1, mel-26, skn-1, aspm-1, itr-1, nmy-2, dyn-1, dnc-3, pph-5, dnc-1, wrn-1, mes-4, mec-12,
pgp-13, nmy-1, pssy-1, slcr-46.3, unc-23, cdk-1, hsp-90, mig-15, cls-2, ubxn-3, unc-116, lin-35, ccpp-1, mrck-1, tpxl-1, figl-1, dnj-13, him-18, unc-6, ced-13, unc-43, dnc-2, unc-44, smc-4, cil-7,
klp-7, wve-1, cul-3, ani-2, cdc-42, ppfr-1, gem-1, ani-1, dhc-1, tat-2, pgp-1
